Structure: parietal bone primordium
Species: Mus musculus
Database: Alliance of Genome Resources curated wild-type expression
Identifier: EMAPA:18019
Parent terms: is a cranium bone primordium; part of vault of skull
Aspect: anatomical structure

Genes expressed here (20):
- Col24a1 (collagen, type XXIV, alpha 1): (TS22, RNA in situ) PMID:12874293
- Col2a1 (collagen, type II, alpha 1): (TS22, RNA in situ) PMID:32800757
- Efna2 (ephrin A2): (TS21, immunohistochemistry) PMID:34878091
- Eya1 (EYA transcriptional coactivator and phosphatase 1): (TS21, RNA in situ) PMID:31351040
- Fgfr1 (fibroblast growth factor receptor 1): (TS22, RNA in situ) PMID:10704861
- Fgfr2 (fibroblast growth factor receptor 2): (TS22, RNA in situ) PMID:10704861
- Fgfr3 (fibroblast growth factor receptor 3): (TS22, RNA in situ) PMID:10704861
- Gli1 (GLI-Kruppel family member GLI1): (TS22, immunohistochemistry) PMID:30375332
- Grem1 (gremlin 1, DAN family BMP antagonist): (TS22, immunohistochemistry) PMID:30375332; (TS22, immunohistochemistry) PMID:34878091
- Kmt2d (lysine (K)-specific methyltransferase 2D): (TS21, RNA in situ) PMID:31228576
- Runx2 (runt related transcription factor 2): (TS21, RNA in situ) PMID:28069589
- Six2 (sine oculis-related homeobox 2): (TS21, RNA in situ) PMID:34878091
- Smad1 (SMAD family member 1): (TS21, immunohistochemistry) PMID:29852132
- Smad5 (SMAD family member 5): (TS21, immunohistochemistry) PMID:29852132
- Smad9 (SMAD family member 9): (TS21, immunohistochemistry) PMID:29852132
- Sox9 (SRY (sex determining region Y)-box 9): (TS22, RNA in situ) PMID:32800757
- Sp7 (Sp7 transcription factor 7): (TS22, immunohistochemistry) PMID:34878091; (TS22, immunohistochemistry) PMID:30375332; 3 more
- Twist1 (twist basic helix-loop-helix transcription factor 1): (TS22, RNA in situ) PMID:10704861
- Wnt9a (WNT family member 9A): (TS22, RNA in situ) PMID:32800757
- Zic1 (zinc finger protein of the cerebellum 1): (TS22, RNA in situ) PMID:31351040
